# methenyltetrahydrofolate cyclohydrolase activity

Organism: Homo sapiens
Source: Gene Ontology annotations
Aspect: molecular function
Evidence codes: IBA biological aspect of ancestor; IDA direct assay; IEA electronic annotation; ISS sequence or structural similarity; TAS traceable author statement

Catalysis of the reaction: 5,10-methenyltetrahydrofolate + H2O = 10-formyltetrahydrofolate.

Genes annotated directly (3):
- MTHFD1 (methylenetetrahydrofolate dehydrogenase, cyclohydrolase and formyltetrahydrofolate synthetase 1): enables, IDA PMID:10828945; IDA PMID:1881876; IEA; IBA
- MTHFD2 (methylenetetrahydrofolate dehydrogenase (NADP+ dependent) 2, methenyltetrahydrofolate cyclohydrolase): enables, IDA PMID:16100107; TAS; IEA; IBA; 1 more
- MTHFD2L (methylenetetrahydrofolate dehydrogenase (NADP+ dependent) 2 like): enables, TAS; IEA; ISS; IBA

Identifier: GO:0004477
Synonyms: 5,10-methenyl-THF cyclohydrolase activity
Parent terms: is a cyclohydrolase activity
